# mismatch repair

Organism: Candida parapsilosis CDC317
Source: Gene Ontology annotations
Aspect: biological process
Evidence codes: IEA electronic annotation

A system for the correction of errors in which an incorrect base, which cannot form hydrogen bonds with the corresponding base in the parent strand, is incorporated into the daughter strand. The mismatch repair system promotes genomic fidelity by repairing base-base mismatches, insertion-deletion loops and heterologies generated during DNA replication and recombination.

Genes annotated directly: acts upstream of or within, IEA (4):
- CPAR2_400330 (MutS family protein)
- CPAR2_800790 (MutS family protein)
- CPAR2_802060 (uncharacterized protein)
- CPAR2_808180 (uncharacterized protein)

Further genes annotated to more specific terms (1):
- RNH35 (ribonuclease H2 catalytic subunit)

Identifier: GO:0006298
Synonyms: MMR
Parent terms: is a DNA repair
Child terms with annotated genes: mismatch repair involved in maintenance of fidelity involved in DNA-dependent DNA replication (1)
